GO term: galacturonate catabolic process
Species: Escherichia coli K-12
Database: Gene Ontology annotations
Description: The chemical reactions and pathways resulting in the breakdown of galacturonate, the anion of galacturonic acid.
Identifier: GO:0046397
Synonyms: galacturonate breakdown; galacturonate catabolism; galacturonate degradation
Parent terms: is a monocarboxylic acid catabolic process
Child terms with annotated genes: D-galacturonate catabolic process (7)
Aspect: biological process
Evidence codes: IMP mutant phenotype

Genes annotated directly (1):
- yidR (DUF3748 domain-containing galacturonate catabolism protein YidR): acts upstream of or within, IMP PMID:28093455

Further genes annotated to more specific terms (7):
kduD, ydjH, kduI, uxaC, uxaA, uxaB, kdgK
